# Hsp90 protein binding

Organism: Mus musculus
Source: Gene Ontology annotations
Aspect: molecular function
Evidence codes: IBA biological aspect of ancestor; IDA direct assay; IEA electronic annotation; IPI physical interaction; ISO sequence orthology; ISS sequence or structural similarity; TAS traceable author statement

Binding to Hsp90 proteins, any of a group of heat shock proteins around 90kDa in size.

Genes annotated directly (20):
- Ttc4 (tetratricopeptide repeat domain 4): enables, IEA; IBA
- Cdc37 (cell division cycle 37): enables, IDA PMID:17189825
- Cdk5 (cyclin dependent kinase 5): enables, IPI with Hsp90ab1 (occurs in brain) PMID:17517623
- Ahsa1 (AHA1, activator of heat shock protein ATPase 1): enables, IPI with Hsp90aa1 PMID:29127155; IEA; ISO
- Ahr (aryl-hydrocarbon receptor): enables, TAS PMID:17569696; ISO
- Hsf1 (heat shock factor 1): enables, ISS; IEA; ISO
- Fkbp6 (FK506 binding protein 6): enables, IDA PMID:22902560; IBA
- Unc45a (unc-45 myosin chaperone A): enables, IDA PMID:18326487; IBA; IEA
- Ptges3 (prostaglandin E synthase 3): enables, IEA; IBA; ISO
- Cyp2e1 (cytochrome P450, family 2, subfamily e, polypeptide 1): enables, ISS; ISO
- Ulk1 (unc-51 like kinase 1): enables, IPI with UniProtKB:P08238 PMID:21855797; IPI with Hsp90ab1 PMID:21855797
- Ksr1 (kinase suppressor of ras 1): enables, IPI with UniProtKB:Q16543 PMID:10409742
- Ptges3l (prostaglandin E synthase 3 like): enables, IEA; IBA
- Cyp1a1 (cytochrome P450, family 1, subfamily a, polypeptide 1): enables, ISS; ISO; IEA
- Unc45b (unc-45 myosin chaperone B): enables, IDA PMID:18326487; IDA PMID:18478096; IBA; IEA
- Cd24a (CD24a antigen): enables, IDA PMID:19264983
- Nup62 (nucleoporin 62): enables, IDA (occurs in connective tissue cell) PMID:19581287
- Stub1 (STIP1 homology and U-Box containing protein 1): enables, ISS; IEA; ISO; ISS PMID:10330192
- Kpnb1 (karyopherin subunit beta 1): enables, IDA (occurs in connective tissue cell) PMID:19581287
- Ppid (peptidylprolyl isomerase D (cyclophilin D)): enables, ISS; IEA; ISO

Genes annotated directly: enables, ISO (17):
Nos2 Slc12a2 Bmal1 Eif2ak3 Mapt Nos3 Cyp2b10 Nod2 Tsc2 Arhgdia Tsc1 Erbb2 Npas2 Gbp2 Gbp2b Usp19 Ago2

Genes annotated directly: enables, ISO; IEA (4):
Ern1, Ppp5c, Gucy1b1, Nr3c1

Genes annotated directly: enables, IEA; ISO (5):
Hdac6, Hif1a, Rps3, Chordc1, Hdac8

Genes annotated directly: enables, IBA; IEA; ISO (4):
- Pacrg (PARK2 co-regulated)
- Ppef2 (protein phosphatase, EF hand calcium-binding domain 2)
- Stip1 (stress-induced phosphoprotein 1)
- Telo2 (telomere maintenance 2)

Identifier: GO:0051879
Synonyms: Hsp90 binding; Hsp90 class protein binding
Parent terms: is a heat shock protein binding
